Organism: Mus musculus
Source: Alliance of Genome Resources disease annotations
Evidence codes: IEA electronic annotation; TAS traceable author statement

Associated genes (1):
- Sbf2 (SET binding factor 2): implicated, TAS (Sbf2<Gt(RRF511)Byg>) PMID:18349142; TAS (Sbf2<Gt(XH212)Byg>) PMID:5955164 | implicated via orthology, IEA based on SBF2 (Hsa)

Disease: Charcot-Marie-Tooth disease type 4B2
A Charcot-Marie-Tooth disease type 4 that has material basis in mutation in the SBF2 gene.
Identifier: DOID:0110190
Synonyms: Charcot-Marie-Tooth disease, demyelinating, type 4B2; Charcot-Marie-Tooth Disease Type 4B2, with Early-Onset Glaucoma; Charcot-Marie-Tooth Disease, With Focally Folded Myelin Sheaths, Autosomal Recessive, Type 4B2; Charcot-Marie-Tooth neuropathy type 4B2; Charcot-Marie-Tooth neuropathy type 4B2, with early-onset glaucoma; CMT4B2
Parent terms: is a Charcot-Marie-Tooth disease type 4; is a autosomal recessive disease; is a Early-Onset Glaucoma
